GOCC_EXTRINSIC_COMPONENT_OF_ORGANELLE_MEMBRANE
Mus musculus, MSigDB 2026.2.Mm, GO cellular component

extrinsic component of organelle membrane

Exact source: GO:0031312

Members (45):
Amph, Atg14, Atm, Atp6v1a, Atp6v1b1, Atp6v1b2, Atp6v1c1, Atp6v1d, Atp6v1e1, Atp6v1f, Atp6v1g1, Atp6v1g2, Atp6v1h, Atr, Bin1, Btbd8, Cadps, Cltc, Coq2, Coq3, Coq4, Coq5, Coq6, Coq7, Coq8a,
Doc2a, Doc2b, Dusp18, Emc2, Gripap1, Gtpbp6, Gtpbp8, Mtg2, Nucb1, Rph3a, Sgta, Snap29, Snx1, Snx10, Stxbp5, Syn1, Syn2, Syn3, Tprg1l, Zfyve1
